Breast conditions, congenital or relating to hormones
Homo sapiens, Enrichr library PheWeb 2019

Set type: genes mapped to variants associated with a trait
Resource: http://pheweb.sph.umich.edu/

Genes (15):
- ADCY8 (adenylate cyclase 8)
- CFAP92 (cilia and flagella associated protein 92 (putative))
- DARS1 (aspartyl-tRNA synthetase 1)
- FAM153CP (family with sequence similarity 153 member C, pseudogene)
- IREB2 (iron responsive element binding protein 2)
- KANK1 (KN motif and ankyrin repeat domains 1)
- MAN1C1 (mannosidase alpha class 1C member 1)
- METTL4 (methyltransferase 4, N6-adenosine)
- N4BP3 (NEDD4 binding protein 3)
- RALYL (RALY RNA binding protein like)
- RP11-171N4.2
- SH3RF1 (SH3 domain containing ring finger 1)
- SHISA9 (shisa family member 9)
- ST6GAL1 (ST6 beta-galactoside alpha-2,6-sialyltransferase 1)
- ZFP64 (ZFP64 zinc finger protein)
